Organism: Mus musculus
Source: miEAA, miRTarBase mature

microRNAs (1):
- mmu-miR-34a-5p

microRNA set: Wasf1
